# actin cortical patch localization

Organism: Candida tropicalis MYA-3404
Source: Gene Ontology annotations
Aspect: biological process
Evidence codes: IEA electronic annotation

Any process in which actin cortical patches are transported to, or maintained in, a specific location. An actin cortical patch is a discrete actin-containing structure found just beneath the plasma membrane in fungal cells.

Genes annotated directly: acts upstream of or within, IEA (7):
- BNI1 (formin)
- BUD2 (Bud2p)
- MYO5 (myosin 5)
- RSR1 (Ras family GTPase)
- RVS161 (amphiphysin-like protein)
- RVS167 (amphiphysin)
- SLA2 (Sla2p)

Identifier: GO:0051666
Synonyms: actin cortical patch localisation; establishment and maintenance of actin cortical patch localization
Parent terms: is a cellular localization
